PIK3CD (phosphatidylinositol-4,5-bisphosphate 3-kinase catalytic subunit delta)
Homo sapiens, KEA3, mentha library

Content: binding partners from mentha

Interacting proteins (15):
- CD37 (CD37 molecule)
- RALY (RALY heterogeneous nuclear ribonucleoprotein)
- PIK3R1 (phosphoinositide-3-kinase regulatory subunit 1)
- PIK3R3 (phosphoinositide-3-kinase regulatory subunit 3)
- NCK1 (NCK adaptor protein 1)
- HRAS (HRas proto-oncogene, GTPase)
- MCRIP2 (MAPK regulated corepressor interacting protein 2)
- TNIP1 (TNFAIP3 interacting protein 1)
- TNPO2 (transportin 2)
- AKT2 (AKT serine/threonine kinase 2)
- PIK3R2 (phosphoinositide-3-kinase regulatory subunit 2)
- PIK3CG (phosphatidylinositol-4,5-bisphosphate 3-kinase catalytic subunit gamma)
- ASCC2 (activating signal cointegrator 1 complex subunit 2)
- CRK (CRK proto-oncogene, adaptor protein)
- TAGLN (transgelin)
